Gene list: cellular response to topologically incorrect protein (GO:0035967)
Species: Danio rerio
Database: FishEnrichr library GO Biological Process 2018
Set type: genes annotated to a Gene Ontology biological process

Genes (12):
hsc70, hsp70, hsp70l, hspa13, hspa14, hspa5, hspa8, hspa9, si:ch211-199o1, si:dkey-4p15, ube2w, ube2wb
